# NIACIN

Organism: Homo sapiens
Source: DGIdb

Targets (12):
- CYP1A2 (cytochrome P450 family 1 subfamily A member 2): DTC
- CYP2C19 (cytochrome P450 family 2 subfamily C member 19): DTC
- CYP2C9 (cytochrome P450 family 2 subfamily C member 9): DTC
- CYP2D6 (cytochrome P450 family 2 subfamily D member 6 (gene/pseudogene)): DTC
- CYP3A4 (cytochrome P450 family 3 subfamily A member 4): DTC
- DGAT2 (diacylglycerol O-acyltransferase 2): TTD
- HCAR1 (hydroxycarboxylic acid receptor 1): agonist; GuideToPharmacology
- HCAR2 (hydroxycarboxylic acid receptor 2): agonist; DTC, GuideToPharmacology, TTD, TdgClinicalTrial
- HCAR3 (hydroxycarboxylic acid receptor 3): agonist; GuideToPharmacology, TdgClinicalTrial
- NNMT (nicotinamide N-methyltransferase): TdgClinicalTrial
- NR1H3 (nuclear receptor subfamily 1 group H member 3): PharmGKB
- QPRT (quinolinate phosphoribosyltransferase): TdgClinicalTrial
